Organism: Homo sapiens
Source: RegNetwork

Targets (6):
CYP19A1, PAK1, SIRT1, STAR, CYP11A1, CCND2

Regulator: FOXL2 (forkhead box L2)
